Phenotype: ommatidium
Species: Drosophila melanogaster
Database: FlyBase phenotype annotations (phenotypic class, or the anatomical structure affected)
Description: One of the facets of the compound eye. It is composed of eight light-sensing photoreceptor cells (photoreceptor cell R1-R8) and accessory cells. There are around 800 ommatidia in each compound eye.
Identifier: FBbt:00004510
Parent terms: is a photoreceptor; is a external sensillum; is a adult head sensillum; part of retina
Child terms with annotated genes: cone cell (88); lens (28); primary pigment cell (32); eye photoreceptor cell (426); dorsal margin ommatidium (5); yellow ommatidium (9); pale ommatidium (9)

Genes whose perturbation gives this phenotype (418):
- hop: hop<2> (cell non-autonomous, somatic clone) PMID:10346822; hop<unspecified> PMID:10479459; hop<25> PMID:10479459; 4 more
- chb: chb<S068607> PMID:10747094
- Pi3K21B: Pi3K21B<reg.Ubi.GFP> (P-stage) PMID:38640926
- SMC6: SMC6<huc95E> (somatic clone, drug conditional) PMID:17426757
- Cdc42: Cdc42<GMR.PN> PMID:9808621; Cdc42<GMR.PN> PMID:15888083; Cdc42<GMR.PN> PMID:11468292; 4 more
- Egfr: Egfr<E3> PMID:10882065; Egfr<E3> PMID:7833286; Egfr<eBP3> PMID:8913755; 29 more
- lace: lace<2> PMID:10490662; lace<k05305> PMID:10490662; lace<k05305> PMID:12702658
- rl: rl<Su23> PMID:10511556; rl<Sem> PMID:10882065; rl<1> PMID:12835387; 5 more
- wi: wi<1>
- Pld (Phospholipase D): Pld<3.1> (adult stage, progressive, conditional) PMID:27848911
- pom: pom<LM3> PMID:1634999; pom<HM3> PMID:1634999
- mir-210: mir-210<Δ130> (adult stage) PMID:32913227; mir-210<Δ> (adult stage) PMID:39394614
- 14-3-3epsilon: 14-3-3ε<S-696> PMID:9159394
- Fmr1: Fmr1<sev.PW> PMID:15621528; Fmr1<sev.PW> PMID:23912945; Fmr1<sev.PW> PMID:11046149
- vid: vid<1> PMID:9226435
- huc29DE: huc29DE<4> (somatic clone, drug conditional) PMID:17426757; huc29DE<1> (somatic clone, drug conditional) PMID:17426757; huc29DE<3> (somatic clone, drug conditional) PMID:17426757; 1 more
- Acn: Acn<27> (somatic clone) PMID:20504956
- ifx: ifx<eAQ3> PMID:8913755; ifx<eCO3> PMID:8913755
- amx: amx<1> PMID:13478080
- ssh: ssh<26-1> (somatic clone) PMID:18423434
- dap (dacapo): dap<GMR.PdN> PMID:10471712
- Mad: Mad<1-2> (somatic clone) PMID:9428415
- mmy: mmy<J1201> (somatic clone) PMID:16793242
- B-H1: B-H1<hs.PK> PMID:7901124
- rn: rn<13-1>; rn<roe-3> PMID:3095179; rn<roe-2> PMID:3095179; 5 more
- Moe: Moe<X5> (somatic clone) PMID:14724125; Moe<PL106> PMID:20519583
- cutlet: cutlet<unspecified> PMID:11161570; cutlet<J1> PMID:11161570; cutlet<rJ865a> PMID:11161570
- pby: pby<1>
- prom: prom<1> PMID:17036004
- ttk: ttk<88.GMR.Tag:MYC> PMID:11171404; ttk<rM730> (somatic clone) PMID:20003234; ttk<1e11> (somatic clone) PMID:8504931; 1 more
- klar: klar<marb-BP> PMID:10556085; klar<glrs.Tag:MYC> PMID:10556085
- sano: sano<KO3> (somatic clone) PMID:19956736
- dally: dally<06464> PMID:11801730; dally<06464> PMID:8582281
- cic: cic<Q677X> (somatic clone) PMID:17398096; cic<R505W> (somatic clone) PMID:17398096; cic<Q219X> (somatic clone) PMID:17398096; 1 more
- Rh3: Rh3<Rh1+3> PMID:18786361
- ksr: ksr<S-548> PMID:10394362
- Pi3K92E (Phosphatidylinositol 3-kinase 92E): Pi3K92E<A> (somatic clone) PMID:15454083
- crb (crumbs): crb<11A22> PMID:28515229; crb<11A22> (somatic clone) PMID:11850625
- Capr: Capr<2> (somatic clone - Minute background) PMID:23874212
- Antp::ro: Antp::ro<0> PMID:7833288
- Jra: Jra<Asp.hs.sev> PMID:10903185; Jra<bZIP.hs.sev.Tag:HA> PMID:7923366; Jra<Asp.hs.sev> PMID:8521492; 2 more
- Abl: Abl<4> PMID:1295746; Abl<l2> PMID:2118870; Abl<l3> PMID:2118870
- ninaE: ninaE<G69D> (adult stage) PMID:37464094; ninaE<D1> PMID:7695903; ninaE<G69D> PMID:19805114; 7 more
- wa: wa<1>; wa<2>
- Marf: Marf<ninaE.GD11094> (adult stage) PMID:39187706
- Ppt1: Ppt1<S77F> (adult stage, light conditional) PMID:20702701
- Arr2: Arr2<arr2> PMID:18786361; Arr2<5> PMID:11086989; Arr2<5> PMID:18786361
- ato: ato<ato> PMID:26824657; ato<SA-KI> PMID:26824657; ato<1> PMID:9716538; 2 more
- cno: cno<mis1> PMID:9226438; cno<mis1> PMID:7698650; cno<mis1> PMID:11151297; 3 more
- ptc: ptc<7> PMID:9435278; ptc<S2> PMID:8575309; ptc<S2> PMID:7671809; 1 more
- Vps4: Vps4<3B1> (somatic clone) PMID:22095083
- Itpr: Itpr<1> (maternal effect, somatic clone) PMID:9208856
- lqfR: lqfR<03685> PMID:19376106; lqfR<Δ117> (somatic clone) PMID:19376106
- cln: cln<1> PMID:7498742; cln<SF3-3> PMID:10747059; cln<SF3-2> PMID:10747059
- sax (saxophone): sax<P> PMID:8044837
- L: L<ro>; L<2> PMID:15976174; L<unspecified> PMID:9215896; 1 more
- frc: frc<NP0297> PMID:11533661
- Ser: Ser<TM.sev.Tag:VSV-G> PMID:8756291; Ser<S.GMR.Tag:MYC> PMID:9310338; Ser<sev.Tag:VSV-G> PMID:8756291
- hid (head involution defective): hid<GMR.PG> PMID:16443211; hid<GMR.PG> PMID:12021768; hid<GMR.PA> PMID:15210713; 7 more
- grim: grim<GMR.PU> PMID:24916379; grim<GMR.PC> PMID:15172685; grim<GMR.PC> PMID:16443211; 7 more
- Arp2: Arp2<casa> (somatic clone - Minute background) PMID:22095083
- su(Bar): su(Bar)<1>
- bun: bun<A-149B> (somatic clone) PMID:18226226; bun<A-Q922X> (somatic clone) PMID:18226226; bun<200B> (somatic clone) PMID:18226226; 2 more
- Debcl: Debcl<GMR.PI> PMID:10639136
- Damm: Damm<GMR.Tag:FLAG> PMID:11337486
- kuz: kuz<1> (somatic clone) PMID:8703057
- sty: sty<F7> PMID:10226010; sty<S73> (somatic clone) PMID:10089881; sty<254> PMID:10226010; 5 more
- Rho1: Rho1<72M1> (somatic clone) PMID:12015117; Rho1<V14.sev> (somatic clone) PMID:12015117; Rho1<72M1> (somatic clone) PMID:9153394; 5 more
- Myt1: Myt1<GMR.PP> PMID:12072468
- rpr: rpr<GMR.PW> PMID:12021768; rpr<GMR.PW> PMID:9740659; rpr<GMR.PA> PMID:15210713; 5 more
- Hipk: Hipk<w.D1> (pupal stage) PMID:17682052
- Mer: Mer<3> PMID:11404331; Mer<B2> (somatic clone) PMID:17258190
- so: so<1> PMID:9845371; so<1> PMID:8426235; so<5> PMID:7910468
- Khc: Khc<27> (somatic clone) PMID:10749933; Khc<20> (somatic clone) PMID:10749933
- Roa: Roa<SCG1> PMID:8846898
- faf: faf<FO8> PMID:11102374; faf<BX4> PMID:8898233
- oculi-rugosissimi: oculi-rugosissimi<1>
- lz: lz<58j>; lz<r1> (cell non-autonomous, somatic clone) PMID:8675007; lz<235> PMID:8719770; 57 more
- tkv: tkv<8> (cell non-autonomous, somatic clone) PMID:8903352
- tht (thickset): tht<1>
- rdgC: rdgC<306> (adult stage) PMID:33666175; rdgC<306> PMID:7918226; rdgC<306> PMID:11086990; 1 more
- sca: sca<BP2> PMID:7734391; sca<1> PMID:14507785; sca<hs.roE> PMID:7925001; 9 more
- jumu: jumu<D631> PMID:10940625
- mir-278: mir-278<mirvana-1> PMID:16443211
- re-b: re-b<1>
- Dr: Dr<unspecified> PMID:9215896; Dr<1E3> PMID:8078468; Dr<1E1> PMID:8078468; 2 more
- rdgD: rdgD<DM5> PMID:1634999
- yata: yata<KE2.1> PMID:19209226
- bnl: bnl<JR69> (somatic clone, third instar larval stage) PMID:22384378
- stan: stan<E59> (somatic clone) PMID:12015972; stan<E59> (somatic clone) PMID:11893338; stan<sev.PD> (somatic clone) PMID:12015972; 11 more
- ksr::tor: ksr::tor<ΔNksr.hs.sev> PMID:11063696; ksr::tor<fl.hs.sev> PMID:9858547
- RpL15: RpL15<unspecified> PMID:11293800
- upd3: upd3<x21b> PMID:25245869
- ninaA: ninaA<E110V> PMID:19339992
- CycE: CycE<I.hs.2sev> PMID:10790398; CycE<hs.PR> PMID:7588070; CycE<JP> PMID:9811590; 3 more
- E2f1: E2f1<rM729> PMID:8670871; E2f1<07172> PMID:8670871; E2f1<hs.PA> PMID:8647438
- Rap1 (Rap1 GTPase): Rap1<N17.hs2sev> PMID:22355117; Rap1<rvB3> (somatic clone) PMID:22355117; Rap1<V12.hs2sev> PMID:22355117; 1 more
- shi: shi<K39A.GMR> PMID:12427870; shi<K39A.GMR> PMID:15051737; shi<2> (heat sensitive) PMID:8126598; 1 more
- RecQ4: RecQ4<14> (somatic clone) PMID:19572017
- Bar: Bar<1>; Bar<unspecified> PMID:9215896
- bif: bif<R47> PMID:11238949
- ast: ast<1> PMID:7924981; ast<4> PMID:7924981
- Met: Met<W3> PMID:20498297
- SdhA: SdhA<1110> (somatic clone) PMID:18599508
- Dsor1: Dsor1<Su24> PMID:9136016; Dsor1<Su7> PMID:9136016; Dsor1<Su6> PMID:9136016; 7 more
- SCAR: SCAR<Δ37> (adult stage, somatic clone) PMID:21884694; SCAR<Δ37> (somatic clone) PMID:11854309
- neb: neb<k06334> PMID:9152020; neb<24-O> PMID:9230081
- N: N<spl-1> (male) PMID:15113404; N<fa-fx> (cell autonomous, somatic clone) PMID:1900884; N<60g11> (cold sensitive) PMID:4208024; 45 more
- Raf: Raf<1> (adult stage) PMID:8013459; Raf<12> PMID:10394362; Raf<S388D.hs.2sev> PMID:9232600; 9 more
- btsz: btsz<unspecified> PMID:14581614
- Su(var)2-10: Su(var)2-10<03697> (somatic clone) PMID:11504941
- cpb: cpb<unspecified> (somatic clone) PMID:16143599; cpb<M143> (somatic clone) PMID:18423434
- Tom: Tom<105> PMID:10662650; Tom<99> (somatic clone) PMID:10662650
- bgm (bubblegum): bgm<1> PMID:26893370
- ASPP: ASPP<8> PMID:18061561
- pie: pie<E1-16> (somatic clone) PMID:14704172; pie<EB3> PMID:1634999; pie<CB6> PMID:1634999; 1 more
- Raf::tor: Raf::tor<hs.sev> PMID:11014820; Raf::tor<12D.sev> PMID:11784000; Raf::tor<12D.hs.sev> PMID:10882065; 1 more
- otri: otri<1>
- Spase12: Spase12<C24> (somatic clone) PMID:23573290
- Usp47: Usp47<Evar1> PMID:8816485; Usp47<Δ1> (pupal stage) PMID:18160715; Usp47<Δ1> (adult stage) PMID:18160715
- sina: sina<1>; sina<GMR.PN> PMID:9475739; sina<GMR.PN> PMID:11171404
- thr: thr<ΔC.GMR.Tag:MYC> PMID:16140985
- Src42A: Src42A<YF.hs.2sev.lacZ> PMID:8682295
- und: und<Δ19> PMID:10354468; und<P> PMID:10354468
- CtsK1: CtsK1<s3635> (somatic clone) PMID:21215264
- Rac1 (Rac1): Rac1<GMR.PN> PMID:9808621; Rac1<GMR.PN> PMID:10798395; Rac1<GMR.PN> PMID:11825878; 3 more
- spi: spi<SC2> (somatic clone) PMID:9053310; spi<SC1> PMID:9053310; spi<1> PMID:9053310
- phyl: phyl<GMR.PC> PMID:11171404; phyl<sev.PC> PMID:7888014
- Nrt: Nrt<M100> (somatic clone) PMID:9671493
- Poxn: Poxn<hs.sev> PMID:11546747
- rin: rin<2> PMID:10725247; rin<1> PMID:10725247; rin<2> (somatic clone, increased number) PMID:23874212
- Caf1-180: Caf1-180<270> (somatic clone) PMID:17916346
- InR: InR<05545> (somatic clone) PMID:11348592; InR<E19> PMID:11250149
- eya: eya<3> PMID:9159393; eya<2> PMID:14628052; eya<4>
- RASSF8: RASSF8<6> PMID:19931458
- PTP-ER (Protein tyrosine phosphatase-ERK/Enhancer of Ras1): PTP-ER<XE-2776> PMID:10394362; PTP-ER<XE-3022> PMID:10394362; PTP-ER<hs.sev> PMID:10394362; 2 more
- Arpc2: Arpc2<KG04658> (somatic clone) PMID:18423434
- sna: sna<Sco> PMID:10552298
- sgg: sgg<hs.sev> PMID:9409669; sgg<M11> (cell non-autonomous, somatic clone) PMID:9502723; sgg<32> (somatic clone) PMID:9428415
- Madm: Madm<7L2> (cell autonomous, somatic clone) PMID:20149264; Madm<2U3> (cell autonomous, somatic clone) PMID:20149264; Madm<3G5> (cell autonomous, somatic clone) PMID:20149264; 1 more
- nmo: nmo<adk1> PMID:8913755; nmo<adk2> PMID:8913755; nmo<DB> PMID:21552260; 6 more
- Lst8: Lst8<1> PMID:22493059; Lst8<1> (somatic clone) PMID:22493059
- Csk: Csk<j1D8> (somatic clone, increased number) PMID:15254235; Csk<S030003> (somatic clone, increased number) PMID:15254235; Csk<c04256> (somatic clone) PMID:16399076
- Wee1: Wee1<GMR.PP> PMID:12072468
- Atx2: Atx2<EP3022> (somatic clone) PMID:12524342; Atx2<06490> (somatic clone) PMID:12524342
- nej: nej<TC41> (somatic clone) PMID:15514061
- unk: unk<ex24> (somatic clone) PMID:25210733; unk<R31> PMID:1339381; unk<R11> PMID:1339381; 5 more
- Su(H): Su(H)<del47> PMID:10673509; Su(H)<EnR.hs.2sev> (somatic clone) PMID:10572048; Su(H)<12> PMID:10673509; 2 more
- Shab: Shab<2> PMID:18760696; Shab<1> PMID:18760696
- Nna1: Nna1<PL90> PMID:20620870
- JMJD6: JMJD6<FM1> PMID:17522160
- msn: msn<102> (somatic clone) PMID:10469646; msn<172> (somatic clone) PMID:10469646
- shot: shot<H.3.2> (cell non-autonomous, somatic clone) PMID:34278244
- trp: trp<P365> PMID:12107168; trp<P365> PMID:17132048
- Iswi (Imitation SWI): Iswi<2> (somatic clone) PMID:20194965
- dgo: dgo<269> PMID:11703927; dgo<269> PMID:15937478; dgo<380> PMID:11703927; 6 more
- omm: omm<1>
- ArfGAP3: ArfGAP3<e01250> PMID:21976699
- Ret: Ret<MEN2B.GMR> PMID:15965261; Ret<GMR.PR> PMID:15965261; Ret<MEN2B.GMR> (adult stage) PMID:20386724; 1 more
- Dark: Dark<L46> (cell autonomous, somatic clone) PMID:16906130; Dark<k11502> PMID:10619023
- Frl: Frl<Ex83> (somatic clone - Minute background) PMID:26801180; Frl<Ex88> (somatic clone - Minute background) PMID:26801180; Frl<ExK62> (somatic clone - Minute background) PMID:26801180
- Pp2B-14D: Pp2B-14D<act.GMR> PMID:12019233
- hh: hh<αTub84B.PB> (ectopic) PMID:8575309; hh<bar3> PMID:9142491; hh<bar3> PMID:12479809; 6 more
- mirr (mirror): mirr<e48> PMID:9136934; mirr<hs.PM> PMID:9136934; mirr<P1> (maternal effect) PMID:9136934; 1 more
- sno: sno<71e3> PMID:11810238
- eys (eyes shut): eys<1> PMID:17036004
- Vps28: Vps28<k16503> (somatic clone) PMID:15728719
- Kr: Kr<If-1> PMID:9724781; Kr<If-1> PMID:11007492; Kr<If-1> PMID:1634999; 1 more
- DCTN1-p150: DCTN1-p150<Gl-1>; DCTN1-p150<Gl-1> PMID:7593168; DCTN1-p150<t.hs> PMID:9108366; 5 more
- csw: csw<G547E.hs.2sev> PMID:9582352; csw<G547E.hs.2sev> PMID:8620840; csw<lf> PMID:16399795; 5 more
- bul (bulge): bul<1> PMID:7498742
- spen: spen<14O1> PMID:8770593; spen<16T1> PMID:8770593; spen<16H1> PMID:8770593
- nbs: nbs<1> PMID:16648644
- pb: pb<hs.PB> PMID:9203141; pb<Rev3.Rev14.hs> PMID:9203141; pb<Rev3.hs> PMID:9203141; 1 more
- vr: vr<1>
- kay: kay<P54> (somatic clone) PMID:18291359; kay<EY01644> (somatic clone) PMID:18291359; kay<αTub84B.PZ> PMID:18291359
- prg: prg<3> (somatic clone) PMID:28011160
- gl: gl<3> (P-stage) PMID:27105580; gl<3> (adult stage) PMID:27105580; gl<60j> (P-stage) PMID:27105580; 3 more
- Pcyt1: Pcyt1<16919> (larval stage, somatic clone) PMID:14536058; Pcyt1<179> (larval stage, somatic clone) PMID:14536058; Pcyt1<16919> PMID:14536058
- arr: arr<G68> (somatic clone) PMID:9502723; arr<G6> (somatic clone) PMID:9502723; arr<2> (somatic clone) PMID:9502723; 1 more
- sdk: sdk<Δ15> PMID:29361567; sdk<P1> PMID:9310325
- not: not<1> (somatic clone) PMID:11182084
- chico: chico<1> PMID:15935772
- norpA: norpA<EE5> (progressive, conditional) PMID:22328149; norpA<H44> PMID:7918226; norpA<P24> (adult stage, conditional) PMID:27848911; 4 more
- emc: emc<AP6> PMID:19118542
- Gp150 (Gp150): Gp150<3> (somatic clone) PMID:12756167; Gp150<unspecified> PMID:11180815; Gp150<3> PMID:11867535; 1 more
- numb: numb<4> (somatic clone) PMID:31678471; numb<EY03840> (somatic clone) PMID:31678471
- foxo: foxo<25> PMID:25889856
- S6k: S6k<l-1> (somatic clone) PMID:11348592; S6k<unspecified> (somatic clone) PMID:10497130; S6k<l-1> PMID:10497130; 1 more
- hbs: hbs<66> (somatic clone) PMID:33052948; hbs<a69> PMID:33052948
- cni (cornichon): cni<1> PMID:16396907
- S: S<606> (somatic clone) PMID:1672657; S<48-5> (pupal stage P7) PMID:17879315; S<eQ10> PMID:8913755; 33 more
- rug: rug<QM1> PMID:1634999; rug<MM2> PMID:1634999
- rno: rno<2> (ectopic, somatic clone, cell non-autonomous) PMID:14704181; rno<3> (pupal stage, somatic clone) PMID:19744473; rno<2> (ectopic, somatic clone) PMID:14704181
- Sos (Son of sevenless): Sos<34Ea-6> (somatic clone) PMID:1846090; Sos<eJ2> PMID:8913755; Sos<eN6> PMID:8913755; 3 more
- mam: mam<2> (somatic clone) PMID:6443124
- l(2)gl: l(2)gl<4> (somatic clone) PMID:31678471
- cype: cype<03771> PMID:11514451; cype<03771> (somatic clone) PMID:11514451
- oml (ommatidialess): oml<1>; oml<ts> (heat sensitive)
- bdg: bdg<164> PMID:17890365; bdg<GMREP> PMID:17890365; bdg<90> (somatic clone) PMID:17890365
- Vang: Vang<stbm-153> PMID:12642492; Vang<stbm-153> PMID:19736327; Vang<stbm-153> PMID:19563796; 8 more
- Ipk2: Ipk2<20B> (P-stage) PMID:26647185
- Myb: Myb<ΔC.GMR> PMID:11847115
- pi: pi<1>
- alpha-Man-Ia: α-Man-Ia<A122> PMID:7729592
- dos: dos<hs.2sev.cHa> PMID:10601017; dos<2.42> PMID:10601017; dos<Y854F.hs.2sev> PMID:10601017; 1 more
- dx: dx<152> PMID:16395579; dx<1-303.hs> PMID:7671825; dx<hs.PB> PMID:7671825; 1 more
- Dg: Dg<323> (adult stage, somatic clone) PMID:21943192; Dg<O86> (pupal stage, somatic clone) PMID:21943192
- msi: msi<1> PMID:10495274
- ninaC: ninaC<5> PMID:18786361; ninaC<5> PMID:7918226
- tsr: tsr<k05633> (somatic clone) PMID:16143599
- cob: cob<DM7> PMID:1634999
- apx: apx<1>
- RasGAP1: RasGAP1<mip-w+> PMID:1610563; RasGAP1<deltaB4> PMID:1610563; RasGAP1<deltaB4> (cell autonomous, somatic clone) PMID:1610563; 8 more
- Src64B (Src oncogene at 64B): Src64B<hs.2sev> (heat sensitive) PMID:8378088; Src64B<Δ540.hs.2sev> (heat sensitive) PMID:8378088
- cora: cora<8> PMID:9843584; cora<14> PMID:9843584
- ft: ft<k07918> (somatic clone) PMID:21215264; ft<8> (somatic clone); ft<8> (somatic clone) PMID:11893338; 9 more
- wg: wg<l-12> PMID:8062386; wg<l-12> PMID:7671795; wg<hs.2sev> PMID:16678095; 8 more
- trr: trr<4> PMID:14603321; trr<K414X> (adult stage, somatic clone) PMID:23459941; trr<1> (somatic clone) PMID:14603321; 1 more
- Cyfip: Cyfip<85.1> (pharate adult stage, somatic clone) PMID:21884694
- dpp: dpp<hr56> (heat sensitive) PMID:9053331; dpp<hr4> (heat sensitive) PMID:9053331; dpp<d6> PMID:8086336; 7 more
- mRNA-cap: pir<5G10> PMID:9405700
- cnk: cnk<sag32-3> PMID:10906455; cnk<sag32-3> PMID:9927462; cnk<sag13L> PMID:10906455; 3 more
- ebi: ebi<1-334.GMR> PMID:14704181; ebi<E4> (somatic clone) PMID:10215623
- TSG101: TSG101<2> (cell non-autonomous, somatic clone) PMID:16256744
- gish: gish<1> PMID:11804568
- Tnpo: Tnpo<G736D> (somatic clone - tissue specific) PMID:34314705
- M6: M6<EY07032> PMID:22762289
- lig: lig<1> (somatic clone, increased number) PMID:23874212
- Dronc: Dronc<I29> (cell autonomous, somatic clone) PMID:16906130; Dronc<51> (somatic clone) PMID:15572131
- klu: klu<unspecified> PMID:15172685; klu<hs.PY> (heat sensitive) PMID:15172685
- Ras85D (Ras oncogene at 85D): Ras85D<N17.sev> PMID:10747059; Ras85D<N17.sev> PMID:11014820; Ras85D<G12V.sev> PMID:20386724; 27 more
- dachs (dachs): dachs<GC13> (somatic clone) PMID:16735478; dachs<GC13> PMID:16735478
- hpo: hpo<GMR.PW> PMID:12941273; hpo<42-47> (somatic clone) PMID:12941273; hpo<MGH1> (somatic clone) PMID:12941274; 1 more
- Abd-B: Abd-B<iab7-SGA>
- oc: oc<uvi> PMID:20732315; oc<uvi> PMID:22113834
- p53: p53<GMR.Ex> PMID:12072468; p53<GMR.Ex> PMID:10778859; p53<GMR.Ex> (pupal stage) PMID:19960025
- ifa: ifa<VA> PMID:2113503
- arm: arm<2> (somatic clone) PMID:9502723; arm<act.hs.2sev> (somatic clone) PMID:9502723; arm<act.hs.2sev> (somatic clone) PMID:14602079
- PNUTS (Phosphatase 1 nuclear targeting subunit): PNUTS<KG00572> PMID:24204300; PNUTS<13B> PMID:24204300; PNUTS<9B> PMID:24204300
- pix: pix<3c2> PMID:16291791
- Pub: Pub<1>
- car: car<Δ146> (somatic clone) PMID:19158398; car<1> PMID:22426392
- peb: peb<1> (heat sensitive) PMID:15454543; peb<1> (heat sensitive) PMID:11959832
- gig: gig<55> PMID:10052455; gig<57> PMID:10052455; gig<109> PMID:10052455; 9 more
- Cbl: Cbl<K26> (somatic clone) PMID:18197257
- sev::tor: sev::tor<13D:Y2546F.hs.sev> PMID:7781603; sev::tor<13D.hs.sev> PMID:7781603
- cm: cm<1> PMID:24781186
- E(smoDN)G: E(smoDN)G<unspecified> (somatic clone) PMID:15744048
- sl: sl<2> PMID:9811587; sl<1> PMID:15469842; sl<9> PMID:15469842; 5 more
- Pka-C1: Pka-C1<E95> PMID:7671809; Pka-C1<01272> (somatic clone) PMID:8575324
- msk (moleskin): msk<5> (somatic clone) PMID:17110483
- pelo: pelo<1> PMID:7588080
- mi: mi<89381>
- Gba1b: Gba1b<KO> PMID:27852774
- Slik: Slik<1> (somatic clone) PMID:15371338
- ire: ire<QM2> PMID:1634999; ire<YB1> PMID:1634999; ire<UB6> PMID:1634999
- w (white): w<1> PMID:29354028; w<1118> PMID:31862863; w<1118> PMID:29354028
- danr: danr<ex35> (somatic clone - Minute background) PMID:20730908
- sml: sml<1>
- vri: vri<1> (somatic clone) PMID:12835382; vri<k05901> (somatic clone) PMID:12835382; vri<5R7.2> (somatic clone) PMID:12835382
- PolE1: PolE1<pl10R> (third instar larval stage) PMID:21898761
- Gug: Gug<35> (cell non-autonomous, somatic clone) PMID:12506006; Gug<35> (somatic clone) PMID:12506006; Gug<unspecified> (somatic clone) PMID:11792320
- ec: ec<1> (pupal stage P6) PMID:17879315; ec<spok> (pupal stage P6) PMID:17879315; ec<1> PMID:17879315; 5 more
- nac: Gfr<1> (maternal effect) PMID:2463162; Gfr<1> (paternal effect) PMID:2463162
- shg: shg<R6> PMID:16887833
- Cds: Cds<1> PMID:18760696
- CG16935: Mecr<LL04663> (adult stage, somatic clone - tissue specific) PMID:37653044
- Rme-8: Rme-8<A9> (somatic clone) PMID:15051737
- fz: fz<hs.sev> (somatic clone) PMID:10572048; fz<hs.sev> (somatic clone) PMID:10028968; fz<15> PMID:9409669; 12 more
- disf: disf<GB1> PMID:1634999; disf<GM5> PMID:1634999
- scny: scny<GS13655> (somatic clone) PMID:19217892
- scu: scu<3127> (somatic clone) PMID:9585418
- Scotched-eye: Scotched-eye<1>
- pyd: pyd<tex1> PMID:18423436; pyd<J14> PMID:8843398
- sw: sw<1> PMID:12454067
- sev: sev<14> (somatic clone) PMID:22355117; sev<Act.hs2sev> PMID:22355117; sev<mhr500> PMID:8005415; 10 more
- Mnt: Mnt<1>; Mnt<2>
- om: om<1>
- HDAC1: HDAC1<15-1> PMID:8955276
- fzr: fzr<x-3> PMID:16098963
- Tsc1: Tsc1<Q87X> (somatic clone) PMID:12381661; Tsc1<L115R> (somatic clone) PMID:15454083; Tsc1<Q600X> (cell autonomous, somatic clone) PMID:11348592; 2 more
- ds: ds<UAO71> PMID:12506006; ds<UAO71> PMID:11893338; ds<38k> (somatic clone) PMID:12123577; 2 more
- rho: rho<hs.sev> PMID:16445904; rho<UAS.cBa> PMID:19261861
- psq: psq<E39> PMID:8557044; psq<D91> PMID:8557044; psq<E34> PMID:8557044; 1 more
- PDZ-GEF (PDZ domain-containing guanine nucleotide exchange factor): PDZ-GEF<3> (somatic clone) PMID:16573734; PDZ-GEF<k13720> (somatic clone) PMID:12370312; PDZ-GEF<3> PMID:16573734; 1 more
- scrib: scrib<5> (somatic clone) PMID:19563796; scrib<1> (somatic clone) PMID:14592975; scrib<1> (cell non-autonomous, somatic clone) PMID:14592975
- TBC1d7: TBC1d7<KO> (cell non-autonomous) PMID:29187524
- ES1-1: ES1-1<e401> (somatic clone) PMID:9475739
- sqa: sqa<f01512> (adult stage, somatic clone) PMID:28708823
- Dp: Dp<a1> PMID:9271122; Dp<a2> PMID:9271122
- ex: ex<MGH1> (cell non-autonomous, somatic clone) PMID:17258190; ex<MGH1> (pupal stage, somatic clone) PMID:17258190; ex<01270> (somatic clone) PMID:10727863; 3 more
- rdgE: rdgE<1> PMID:8878679
- SERCA: SERCA<S5> (somatic clone) PMID:10545110; SERCA<I1> (somatic clone) PMID:10545110
- Myc (Myc): Myc<P0> PMID:16087886; Myc<P0> PMID:37935464; Myc<4> (somatic clone); 1 more
- Mps1: Mps1<PL00781> PMID:15556864
- HnRNP-K: HnRNP-K<GMR.PC> PMID:10523673
- Ire1: Ire1<f02170> (somatic clone) PMID:24183663
- usp: usp<unspecified> (somatic clone) PMID:11804781
- Syx1A: Syx1A<118> PMID:8978057; Syx1A<177> PMID:8978057; Syx1A<06737> PMID:8978057; 12 more
- Shc: Shc<BG> (maternal effect) PMID:10882065; Shc<111-40>
- Sec61beta: Sec61β<14448> (somatic clone) PMID:10564656
- inaE (inactivation no afterpotential E): inaE<xl18> (somatic clone) PMID:18579079; inaE<xl15> (somatic clone) PMID:18579079; inaE<xl29> (somatic clone) PMID:18579079
- Rok: Rok<2> (somatic clone) PMID:22736244; Rok<2> (somatic clone) PMID:11301004
- ung: ung<1>
- stg (string): stg<sCG4> PMID:8913755; stg<Dr-FA30> PMID:10452846; stg<AR2> PMID:10452846; 4 more
- twf: twf<EP3701> PMID:11724820
- Hrb27C (Heterogeneous nuclear ribonucleoprotein at 27C): Hrb27C<k16203> (female) PMID:9372958; Hrb27C<k10413> (female) PMID:9372958
- ru: ru<PLLb> PMID:15469842; ru<PLLb> PMID:12221285; ru<40k>; 3 more
- Wed: Wed<1>
- rdgA: rdgA<1> PMID:10798401; rdgA<unspecified> PMID:17132048
- RhoGEF2: RhoGEF2<e03784> (adult stage, somatic clone) PMID:38126997
- ed: ed<1> PMID:19736327; ed<4.12> PMID:12835388; ed<1X5> (somatic clone) PMID:19736327
- heca: heca<43> PMID:25210733
- aux: aux<I670K> PMID:16682530
- Rala: Rala<EE1> PMID:21350007; Rala<EE1> (somatic clone) PMID:21350007
- pnt (pointed): pnt<1230> (somatic clone) PMID:8047146
- mib1 (mind bomb 1): mib1<L53> (female, germline clone) PMID:15930117
- tefu: tefu<unspecified> PMID:15296752
- Akt: Akt<52> (somatic clone) PMID:25889856; Akt<1> (somatic clone) PMID:11348592; Akt<57> PMID:25889856; 5 more
- Malf: Malf<1>
- drosha: drosha<W1123X> (somatic clone - tissue specific) PMID:35405010
- Syb: Syb<21-15> (somatic clone) PMID:12364587; Syb<25-77> (somatic clone) PMID:12364587; Syb<144> (somatic clone) PMID:12364587
- Stat92E: Stat92E<unspecified> (somatic clone) PMID:10346822
- Scm: Scm<82-01> (somatic clone) PMID:25772304
- CrebA (Cyclic-AMP response element binding protein A): CrebA<unspecified> (somatic clone) PMID:15998717
- shtd: shtd<1> PMID:17689521
- neur (neuralized): neur<11> (somatic clone) PMID:6443124; neur<11> (somatic clone) PMID:11344304; neur<A101> (somatic clone) PMID:11344304; 2 more
- dac: dac<P> PMID:7821215; dac<3BF1> PMID:15242803; dac<1> PMID:7821215; 1 more
- rg: rg<γ6> PMID:12072466; rg<p5> PMID:12072466
- Delta: Delta<BE24> PMID:2504643; Delta<6B> (somatic clone, heat sensitive) PMID:6443124; Delta<CE37> PMID:2504643; 25 more
- kibra: kibra<del> (somatic clone) PMID:20159598
- Oab: Oab<SCG1> PMID:8846898
- Rac2: Rac2<GMR.PN> PMID:9808621
- mys: mys<11> (somatic clone) PMID:2340808
- Parp1: Parp1<GMR.PU> PMID:11744702
- Ns3: Ns3<G0431> PMID:18628395
- hth: hth<B2> (somatic clone) PMID:10940621
- Rab11: Rab11<mo> PMID:19473727; Rab11<mo> PMID:16172984
- Fas2: Fas2<EB112> (somatic clone) PMID:19141676
- gtw: gtw<a>
- bsk: bsk<flp147E> (somatic clone) PMID:12015117
- Nmnat: Nmnat<2> (somatic clone) PMID:17132048
- grh: grh<s2140> (somatic clone) PMID:21215264; grh<IM> (somatic clone) PMID:14706698
- fj: fj<d1> (somatic clone) PMID:10607560; fj<3> PMID:7555705; fj<2> PMID:7555705; 1 more
- Kap-alpha3: Kap-α3<D93> (somatic clone) PMID:14704178
- sv: sv<7> PMID:10207150; sv<8> PMID:10207150; sv<spa-pol> PMID:9986731; 5 more
- ter: ter<U>; ter<1>
- dco: dco<S144701> PMID:10556065; dco<j3B9> (cell autonomous) PMID:16824922; dco<18> PMID:10556065; 4 more
- gro: gro<BFP2> PMID:1638995
- Prim2: Prim2<j10B2Δ15> PMID:11102374; Prim2<j10B2Δ14> PMID:11102374; Prim2<j10B2Δ13> PMID:11102374
- fab1: fab1<21> (somatic clone) PMID:16837550
- ND-42: ND-42<ninaE.GD6220> (adult stage) PMID:39187706
- Rbf: Rbf<GMR.PD> PMID:12881421; Rbf<14> PMID:10603353; Rbf<GMR.PD> PMID:10801421; 5 more
- fw: fw<sev.Tag:HA> PMID:23973164; fw<42> PMID:23973164; fw<1> PMID:9006078; 2 more
- svp: svp<2> (somatic clone) PMID:9651479; svp<1.hs> (heat sensitive) PMID:8269843; svp<07842> (somatic clone) PMID:9651479; 2 more
- aos (argos): aos<W11> PMID:14507782; aos<W11> PMID:7925030; aos<A254Δ5>; 16 more
- rh: rh<1> PMID:1634999
- coro: coro<ex11> PMID:15090595
- Lam: Lam<A25> PMID:14617811
- br: br<npr-3> PMID:11092806; br<npr-3> (somatic clone) PMID:11092806; br<5> PMID:11092806; 1 more
- Ten-m: Ten-m<628> (somatic clone) PMID:17685476
- Lrrk: Lrrk<e03680> PMID:24916379; Lrrk<e03680> (adult stage, conditional) PMID:27720484
- lilli: lilli<4U5> (somatic clone) PMID:11171403
- wts: wts<GMR.PT> PMID:15766530; wts<GMR.PT> PMID:12941273; wts<100Aa-10> PMID:7743921; 3 more
- Bm (Bumpy): Bm<1>
- AP-2sigma: AP-2σ<ang-7> (somatic clone) PMID:26920756
- rdgB: rdgB<su100> PMID:9927463; rdgB<ota1> PMID:9927463; rdgB<9> PMID:9927463; 3 more
- pop: pop<1>
- gbb: gbb<4> PMID:10353905; gbb<1> PMID:10353905
- tant: tant<2> PMID:11397012
- shf: shf<ov>
- reduced-eyes: reduced-eyes<1>
- abt: abt<1>
- Su(var)3-7: Su(var)3-7<9> PMID:12136016
- pygo: pygo<10> (P-stage, ectopic, somatic clone) PMID:15128670
- gpp: gpp<unspecified> PMID:15371351
- pk: pk<sple-4> PMID:10485852; pk<sple-5> PMID:10485852; pk<Act5C.pk.EGFP> PMID:23874239; 16 more
- Pten: Pten<2L100> (P-stage) PMID:38640926; Pten<3> (adult stage) PMID:38640926; Pten<3> (somatic clone) PMID:10617573; 14 more
- Ten-a: Ten-a<900> PMID:17890064; Ten-a<654> PMID:17890064
- iPLA2-VIA: iPLA2-VIA<EY05103> (progressive) PMID:26001724
- mbt: mbt<P1> PMID:17097274
- bon: bon<S043420> (female) PMID:15545640
- pim: pim<g.dba.Tag:MYC> PMID:10970883
- un: un<1> PMID:6187612; un<K>
- Rcc1: Rcc1<FF32> PMID:15136144
- put: put<135> PMID:9504926; put<62> (heat sensitive) PMID:9504926
- rr: rr<55i>
- ton: ton<1>
- Antp: Antp<hs.PHTA> PMID:27747411; Antp<73b> PMID:27747411; Antp<Ns> PMID:27747411
- Doa: Doa<69.short3'UTR.UAS> PMID:18327787; Doa<69.long3'UTR.UAS> PMID:18327787
- lncRNA:Hsromega: lncRNA:Hsrω<EP3037> PMID:17114940; lncRNA:Hsrω<EP93D> PMID:17114940
- rst (roughest): rst<unspecified> PMID:12021768; rst<6> PMID:15935781; rst<D> PMID:12782271; 2 more
- ro: ro<252> PMID:7833288; ro<hs.PI> PMID:1974228; ro<C2> PMID:7833288; 8 more
- ey: ey<2> PMID:9584118
- Orc1: Orc1<hs.PA> PMID:10228158
- bi: bi<omb3-GAL4> (increased number) PMID:25781970; bi<Qd-For> (adult stage, decreased number) PMID:25781970
- fred: fred<H10> (somatic clone) PMID:19736327
- Apc2 (Adenomatous polyposis coli 2): Apc2<N175K> PMID:11862214
- Ras64B: Ras64B<V14.Act5C> PMID:12932331; Ras64B<V12.sev> PMID:9226438; Ras64B<V12.sev> PMID:1311054; 3 more
- aop (anterior open): aop<pok-1> PMID:1495974; aop<pok-x8> PMID:8575295; aop<yan-2> PMID:8643523; 16 more
- 2033: 2033<2033> PMID:11063695
- baz: baz<4> (somatic clone) PMID:14569003
- Arpc1: Arpc1<Q25sd> (somatic clone) PMID:11854309; Arpc1<Q25sd> (adult stage, somatic clone) PMID:21884694
- EndoA: EndoA<Δ4> (adult stage, somatic clone, conditional) PMID:27720484
- kst: kst<2>; kst<1>; kst<1> PMID:9570776
- fng: fng<80> PMID:9834034; fng<13> PMID:9834034; fng<13> PMID:9834035; 2 more
- hook: hook<C1> PMID:8682859; hook<492> PMID:8682859; hook<1> PMID:8682859
- Rheb: Rheb<2D1> (somatic clone) PMID:12766775; Rheb<AV4> (somatic clone) PMID:12893813; Rheb<unspecified> (somatic clone) PMID:12766775
- lin-52: lin-52<93> (adult stage, somatic clone) PMID:22688510
- amos (absent MD neurons and olfactory sensilla): amos<Roi-1> PMID:11861566; amos<Roi-1> PMID:15470418; amos<Roi-1>; 1 more
- upd1: upd1<GMR.PB> PMID:14668372; upd1<YM55> (somatic clone) PMID:10346822
- zip: zip<2> (adult stage, somatic clone) PMID:28708823
- path: path<KG06640> PMID:15843412
- Pkc53E: Pkc53E<Δ28> (adult stage) PMID:37201584
- mt:CoI: mt:CoI<R301S> PMID:18653897
- dsh: dsh<3> (somatic clone) PMID:12015117; dsh<hs.sev.B> PMID:10028968; dsh<hs.sev.B> PMID:10469646; 20 more
- lqf: lqf<FDD9> (heat sensitive) PMID:10725248; lqf<FDD9> PMID:21350007; lqf<glrs.Tag:FLAG> PMID:17179082

Further genes annotated to more specific terms (237):
Gos28, Vha68-1, hts, gogo, seq, Rab18, Egfr::tor, roh, Nct, E(sina)1, da, trpl, NetB, diva, Atg18a, Hibch, pcs, DCTN2-p50, Crys, Rab4, ort, wb, Liprin-alpha, spas, yrt,
Gcn5, kis, PIP82, Blimp-1, scrt, Ace, CG2926, eff, spin, E(sina)3, porin, dor, cpy, stops, Tps1, Culd, Dlip3, milt, Cib2, Rab32, babo, Atg7, ari-1, BEAF-32, PlexA,
rho-7, Med, shakB, Past1, Hsp83, Rab26, pwn, Wnt4, mask, mTor, hep, Abi, Rab21, ktub, wcy, egh, egr, Sod1, slbo, Su(Tpl), Gycalpha99B, E(rst)C41, esc, TfIIA-S, unc-104,
rasp, aln, boss, Cerk, Pph13, LanA, E(rst)B203, ben, pnut, Arr1, Dscam2, melt, Apc, loaf, EMC3, Smox, E(sina)4, eddy, 14-3-3zeta, chn, Osi9, ninaG, ss, M80-A32, Z2528,
sdt, Wnk, disco, Unc-115a, Usp5, Rich, CadN, EndoB, Sema1a, COX5A, ChAT, E(sina)46C, Rab30, Lis-1, mop, sav, Osi4, M80-A33, Opa1, rdgB::Rnor\Pitpna, Scox, BRWD3, Wnt10, E(rst)B50, wgn,
Mi-2, brn, ValRS, Shawn, EMC5, Rab19, limbo, Rab6, Socs36E, ND-PDSW, dup, MetRS-m, Vav, caps, mbl, Traf4, fra, Nf1, Pp1-87B, alph, E(rst)D19, Esyt2, Miga, Trpml, Su(rdgB)116,
M80-39, inaD, Galphaq, tutl, EMC6, sws, CG13392, RhoGAP100F, YME1L, smo, Taf1, Atg8a, rux, drk, Rab27, ifc, Atg6, Pect, Rip11, Cnx99A, PIP5K59B, Sec5, Z0189, Liprin-beta, Mtpbeta,
Pdha, sicily, Lar, mRpL4, Echs1, nsl1, Vha100-1, alc, otk, dve, kdn, eql, sens, PIG-V, grnd, pros, Rab23, Ubqn, dock, Lnk, retn, Synd, fz2, Calx, fh,
robo3, bur, Mkp3, sds22, Camta, Rh5, CDase, Fatp1, gfr, chp, Lrpprc2, Tom40, sli, bib, ThrRS, Tace, Xport-A, didum, trio, gek, CarT, E(sina)6, ca, ave, Rab40,
Actbeta, ttm50, myo, Fic, veli, sra, S6kII, sbb, Ptp69D, Rab5, CSN5, Pis
